cellular response to molecule of fungal origin
Mus musculus, Gene Ontology annotations

Any process that results in a change in state or activity of a cell (in terms of movement, secretion, enzyme production, gene expression, etc.) as a result of a stimulus by molecules of fungal origin such as chito-octamer oligosaccharide.

Identifier: GO:0071226
Synonyms: cellular response to fungus associated molecule
Parent terms: is a response to molecule of fungal origin; is a cellular response to biotic stimulus
Aspect: biological process
Evidence codes: IDA direct assay; IEA electronic annotation; IMP mutant phenotype; ISO sequence orthology

Genes annotated directly (5):
- Btk (Bruton agammaglobulinemia tyrosine kinase): involved in, ISO; IEA
- Clec7a (C-type lectin domain family 7, member a): involved in, IDA PMID:15845454; IDA PMID:17159984; IDA PMID:27288407; IEA; 1 more
- Klrh1 (killer cell lectin-like receptor subfamily H, member 1): involved in, IEA
- Scimp (SLP adaptor and CSK interacting membrane protein): involved in, IMP PMID:27288407
- Syk (spleen tyrosine kinase): involved in, IMP PMID:15845454
